Dichomera saubinetii: curated Gene Ontology annotations
Source: UniProt-GOA
Evidence codes: IDA direct assay

cellobiose dehydrogenase (acceptor) activity (molecular function, GO:0047735)
- cdhIIA (CBM1 domain-containing protein): enables, IDA PMID:21216904
